# regulation of mitotic spindle organization

Organism: Homo sapiens
Source: Harmonizome dataset GO Biological Process Annotations 2023
Set type: biological process
Association: gene-biological process associations from curated gene annotations
Measurement: association by literature curation

Any process that modulates the rate, frequency or extent of the assembly, arrangement of constituent parts, or disassembly of the microtubule spindle during a mitotic cell cycle. (Gene Ontology, GO_0060236)

Genes (40):
- CPAP (centrosome assembly and centriole elongation protein)
- CEP97 (centrosomal protein 97)
- PARP3 (poly(ADP-ribose) polymerase family member 3)
- CHMP6 (charged multivesicular body protein 6)
- CHMP5 (charged multivesicular body protein 5)
- CHMP4A (charged multivesicular body protein 4A)
- CHMP1A (charged multivesicular body protein 1A)
- CHMP4C (charged multivesicular body protein 4C)
- HNRNPU (heterogeneous nuclear ribonucleoprotein U)
- DCTN1 (dynactin subunit 1)
- PDCD6IP (programmed cell death 6 interacting protein)
- DYNC1H1 (dynein cytoplasmic 1 heavy chain 1)
- HSPA1A (heat shock protein family A (Hsp70) member 1A)
- CHMP2B (charged multivesicular body protein 2B)
- TPX2 (TPX2 microtubule nucleation factor)
- GPSM2 (G protein signaling modulator 2)
- ANKRD53 (ankyrin repeat domain 53)
- CHMP7 (charged multivesicular body protein 7)
- CCSAP (centriole, cilia and spindle associated protein)
- CLTC (clathrin heavy chain)
- TACC3 (transforming acidic coiled-coil containing protein 3)
- NUMA1 (nuclear mitotic apparatus protein 1)
- CHMP2A (charged multivesicular body protein 2A)
- RAE1 (ribonucleic acid export 1)
- DRG1 (developmentally regulated GTP binding protein 1)
- SASS6 (SAS-6 centriolar assembly protein)
- TPR (translocated promoter region, nuclear basket protein)
- EML3 (EMAP like 3)
- PLK1 (polo like kinase 1)
- GNAI1 (G protein subunit alpha i1)
- VPS4B (vacuolar protein sorting 4 homolog B)
- FSD1 (fibronectin type III and SPRY domain containing 1)
- HSPA1B (heat shock protein family A (Hsp70) member 1B)
- CHMP1B (charged multivesicular body protein 1B)
- CHMP3 (charged multivesicular body protein 3)
- NUP62 (nucleoporin 62)
- STIL (STIL centriolar assembly protein)
- PSRC1 (proline and serine rich coiled-coil 1)
- BORA (BORA aurora kinase A activator)
- MAP9 (microtubule associated protein 9)

Link: http://amigo.geneontology.org/amigo/term/GO_0060236
